# NSDHL

Organism: Homo sapiens
Source: Harmonizome dataset Pathway Commons Protein-Protein Interactions
Set type: interacting protein
Association: protein-protein associations from low-throughput or high-throughput protein-protein interaction data
Measurement: association by data aggregation

NAD(P) dependent steroid dehydrogenase-like. The protein encoded by this gene is localized in the endoplasmic reticulum and is involved in cholesterol biosynthesis. Mutations in this gene are associated with CHILD syndrome, which is a X-linked dominant disorder of lipid metabolism with disturbed cholesterol biosynthesis, and typically lethal in males. Alternatively spliced transcript variants with differing 5' UTR have been found for this gene. [provided by RefSeq, Jul 2008] (NCBI Entrez Gene Database, 50814)

Genes (560):
AARS1 ABAT ABCF1 ACAA1 ACAD9 ACADVL ACBD5 ACLY ACO2 ACP1 ACSL1 ACSL3 ACSL4 ACSL5 ACTB ACTC1 ACTN1 ACTN4 ADAP1 ADD1 ADD3 AFG3L2 AGPS AHNAK AIFM1
AIP AKAP8L AKT1 ALDH1B1 ALDH3A2 ALDOA ALDOC ANP32A ANP32B ANXA2 AP1B1 AP2B1 AP3D1 AP3S1 APEX1 APMAP ARCN1 ARF1 ARF3 ARF4 ARF5 ARF6 ARFGEF1 ARFGEF2 ARHGAP1
ARHGAP8 ARL1 ARL8B ARPC4 ASNS ATAD3A ATAD3B ATIC ATP1A1 ATP1B3 ATP2A2 ATP2B4 ATP5F1A ATP5F1B ATP5F1C ATP5PB ATP5PO ATR AUP1 B3GAT3 B3GNT1 BCAP31 BZW1 BZW2 CAD
CAND1 CANX CAPRIN1 CAPZA1 CAPZB CCNC CCT7 CD9 CDC73 CDH1 CDK1 CDK19 CDK2 CDK5 CERS1 CFL1 CHMP2A CHMP4B CIP2A CLCC1 CLIC1 CLPB CLPTM1 CLPX CLTC
CLTCL1 CNDP2 CNN2 CNOT9 COMT COPA COPB1 COPB2 COPG1 CPT1A CS CSE1L CSTF1 CTNNB1 CTNND1 CTSD CTTN CUL3 CYB5R3 CYFIP1 CYP51A1 CYTH1 CYTH2 CYTH3 DAGLB
DCPH1 DDB1 DDOST DDX20 DDX3X DHCR7 DHRS7 DHRS7B DHX29 DHX9 DIAPH1 DNAJA1 DNAJA2 DNAJB12 DNM1L DNM2 DPM1 DRG1 DSP DSTN DTD1 DTYMK DUSP23 DYNC1H1 DYNC1I2
DYNC1LI1 DYNC1LI2 ECPAS EEF1A1 EEF1A2 EEF1G EEF2 EHD1 EHD4 EIF4A1 EIF4G3 EMD ENO1 EPB41L2 EPCAM EPHX1 ERAP1 ESYT1 ESYT2 ETFA ETHE1 EZR FAF2 FANCD2 FANCI
FAR1 FAR2 FASN FDFT1 FERMT2 FIS1 FKBP1A FLNA FLNB FNTA G3BP1 G6PD GANAB GAPDH GARS1 GCN1 GDPD1 GLUD1 GNPAT GOLGA2 GOT1 GPAT4 GPI GSN GTF3C4
HACD3 HADHA HADHB HAX1 HDHD5 HEATR1 HEBP2 HECTD1 HLA-A HLA-B HLA-C HLA-H HM13 HNRNPA2B1 HNRNPK HSD17B12 HSD17B4 HSDL2 HSP90AA1 HSP90AB1 HSP90B1 HSPA1B HSPA5 HSPA8 HSPA9
HSPB1 HSPD1 HSPE1 HSPH1 HUWE1 HYOU1 IDH1 IDH2 INPP4B IPO7 IPO8 IQGAP1 ITGA6 ITGB1 ITGB4 JUP KIF5B KLHDC2 KPNA2 KPNB1 KRAS KRT10 KRT18 KRT19 KRT77
KRT8 KYNU LBR LDHA LETM1 LGALS3 LGALS4 LLGL2 LMAN2 LMBR1 LPCAT1 LRPPRC LRRC59 MAPK1 MARCKSL1 MARK2 MCM5 MDH2 MDN1 MED12 MED13 MED13L MED14 MED15 MED16
MED17 MED20 MED23 MED24 MED25 MED26 MED27 MED29 MED4 MED8 MED9 MOGS MON2 MTDH MTHFD1 MTX1 MX1 MYH10 MYH14 MYH9 MYO18A MYO1E NAA15 NACA NCLN
NDUFS2 NDUFS3 NHERF1 NIF3L1 NIPSNAP1 NIPSNAP2 NLRX1 NME1 NME2 NOMO1 NOP58 NPEPPS NPM1 NSF NTPCR NUDT4 NUMA1 NUP205 NUP210 NUP93 OPA1 OSBPL8 OTUB1 OXSR1 P4HB
PABPC1 PCBP1 PCK2 PDIA3 PDIA4 PDS5A PDZD8 PFKL PFKP PFN1 PGAM1 PGAM5 PGK1 PGM2 PGRMC1 PGRMC2 PHB1 PHGDH PHLDB1 PIGS PIKFYVE PITPNB PKLR PKM PKN2
PLCB3 PLEK2 PLLP PLS1 POLR2A POLR2B POTEE PPP1CA PPP2R2D PPP6C PPT1 PRDX1 PRDX2 PRDX3 PRDX6 PRKAR2A PRKDC PRPF8 PRXL2A PSMA5 PSMA7 PSMB2 PSMC1 PSMC6 PSMD2
PSMD6 PTGES2 PTOV1 PTPN1 PTPN9 PUS1 PYCR2 PYGB RAB10 RAB11A RAB14 RAB1A RAB2A RAB4A RAB5B RAB5C RAB6A RAB7A RAB8A RABL6 RAC2 RACK1 RAD23B RAI14 RALA
RALB RAN RANBP1 RAP2C RDH11 RDH13 REPS1 RFC3 RHEB RPL14 RPL18 RPL3 RPL31 RPLP0 RPN1 RPN2 RPS10 RPS11 RPS14 RPS16 RPS19 RPS2 RPS24 RPS25 RPS7
RRAS RTCB RTN4 RUVBL1 SACM1L SAR1A SARNP SARS1 SCAMP3 SCCPDH SCFD1 SCO2 SCP2 SEC22B SEC23A SEC61A1 SEPTIN11 SEPTIN2 SEPTIN7 SEPTIN9 SF3B1 SFXN1 SGPL1 SHMT2 SIN3A
SLC25A1 SLC25A24 SLC25A3 SLC25A5 SLC3A2 SLC7A5 SMC1A SMC3 SNAPIN SNX5 SPAG5 SPTAN1 SPTBN1 SPTLC1 SPTLC2 SQOR SRP54 SRP68 SRP72 SRP9 SRPK1 SRPRB SSBP1 SSRP1 STARD10
STT3A STT3B STXBP5 SUCLA2 SUMO3 SYNCRIP SYNE1 TAGLN2 TBC1D15 TBC1D4 TBCD TFRC TIMM44 TIMM50 TKT TLN1 TM9SF4 TMED10 TMED9 TMEM109 TMEM161A TMEM33 TMOD2 TMOD3 TMX1
TNPO1 TNPO2 TOMM70 TOR1AIP1 TPD52 TPD52L2 TPI1 TPM1 TPM3 TRAFD1 TRAP1 TRIM25 TRIM28 TRIP13 TSPAN8 TTC39B TTI1 TUBA1A TUBA1B TUBA1C TUBA3C TUBB TUBB1 TUBB2A TUBB3
TUBB4B TUFM TXN UBC UBE2L3 UBE2N UBE3C UCK2 UGDH UNC45A VAC14 VAT1 VCL VCP VPS45 VPS51 VSNL1 VTA1 WDR1 WRNIP1 XPO1 XPO5 XPO7 XRCC5 XRCC6
YBX1 YBX3 YME1L1 YWHAB YWHAE YWHAG YWHAQ YWHAZ ZC3H15 ZNFX1

Link: http://www.ncbi.nlm.nih.gov/gene/50814
